Set: PMC9643577-Table3.XLSX-Down-male-Gene Symbol
Species: Homo sapiens
Database: Enrichr library Rummagene signatures
Study: PMC9643577
Set type: gene sets mined from supplementary tables of open-access papers
Resource: https://rummagene.com/

Labelled down (1298):
A1CF, AADAC, ABAT, ABCA5, ABCC2, ABCC6, ABCG5, ABHD12, ABHD16B, ACAA1, ACAA2, ACAD10, ACADM, ACADS, ACADSB, ACAT1, ACBD4, ACO1, ACOT12, ACOX1, ACOX2, ACP2, ACSL6, ACSM2A, ACSM2B,
ACSM3, ACTR3B, ACY3, ADAMTS7, ADAMTSL5, ADARB1, ADARB2, ADCYAP1R1, ADGRA1, ADGRF5, ADH1A, ADH1B, ADH1C, ADPRHL1, ADRA1D, AGA, AGAP3, AGBL3, AGXT2, AK3, AK9, AKAP7, AKR7A2, AKR7A3, AKR7L,
ALAD, ALDH3A2, ALDH5A1, ALDH6A1, ALDOA, ALDOB, ALG14, ALKAL2, ALOX15, ALPG, ALPI, ALPP, AMHR2, AMN, AMOTL1, ANK3, ANKDD1A, ANKEF1, ANKRD33, ANKRD40CL, ANKRD46, ANKRD53, ANKS4B, ANO5, ANPEP,
AOX1, AP3M1, AP5B1, APBA1, APC2, APLF, APOA1, APOA4, APOB, APOBEC2, APOC3, APOF, APPL1, AQP11, AQP12A, AQP12B, AQP2, AQP8, ARHGAP18, ARHGAP33, ARHGDIG, ARHGEF39, ARPIN, ARTN, ASAH2,
ASB16, ATAD3A, ATAD3B, ATAD3C, ATN1, ATOH1, ATOH7, ATP10B, ATP1A1, ATP1A3, ATP1A4, ATP5F1A, ATP8A1, ATRN, AUH, B3GNT6, B3GNT7, BAALC, BCAM, BCAT1, BCL2, BCLAF1, BDH2, BEGAIN, BEND2,
BHLHA15, BHLHE23, BICRA, BMP5, BMP8A, BMP8B, BMPER, BNIP3, BORCS8, BPHL, BPIFB2, BRSK2, BTD, BTG2, C1QTNF9, C1QTNF9B, C2CD4A, C2CD4B, C5, C8A, CA1, CA4, CA7, CACNA1B, CACNA1E,
CACNA1I, CACNG3, CACTIN, CADM1, CADM3, CAMKK2, CAND1, CARMIL3, CASKIN1, CASTOR2, CASTOR3P, CAT, CBR3, CBS, CCDC110, CCDC171, CCDC196, CCDC198, CCDC57, CCDC69, CCDC91, CCKBR, CCL25, CCNC, CCND2,
CCNG1, CCR9, CD209, CD4, CD84, CDADC1, CDC14A, CDC42BPB, CDC42EP1, CDC42EP5, CDC50B, CDH22, CDH24, CDH9, CDHR5, CDIP1, CDNF, CDX1, CEACAM19, CEBPA, CEL, CEND1, CEP135, CEP68, CEP70,
CERS4, CES2, CES3, CFAP107, CFAP65, CFAP91, CGNL1, CHAC1, CHAD, CHCHD5, CHID1, CHN2, CHRFAM7A, CHRM2, CHRM3, CHRNA4, CHRNA7, CHRNB1, CHST13, CHST5, CHST6, CIB2, CIDEB, CINP, CIRBP,
CKB, CLDN16, CLDN3, CLDND2, CLN3, CLN8, CMIP, CNDP1, CNDP2, CNGB1, COBLL1, COCH, COG3, COG6, COL25A1, COL27A1, COMTD1, COQ8A, COX6A2, CPB1, CPB2, CPEB3, CPEB4, CPNE6, CPT2,
CPTP, CRAT, CRBN, CREB3L1, CREB3L3, CREM, CRHR2, CRYL1, CSDC2, CSH1, CSH2, CSHL1, CSMD3, CTAGE1, CTAGE15, CTAGE4, CTAGE6, CTAGE8, CTAGE9, CTH, CTRB1, CTRB2, CTRL, CTTNBP2, CTXN1,
CXCL12, CXXC4, CYB5A, CYB5R3, CYC1, CYP1A2, CYP2E1, CYP39A1, CYP3A5, CYP4F3, CYP4V2, DCAF10, DCAF4, DCAF4L1, DCAF4L2, DDC, DDO, DECR1, DEFA5, DEFB4A, DEFB4B, DENND5B, DEPDC7, DERL3, DGKZ,
DHDDS, DHRS11, DIRAS1, DIRAS2, DLGAP2, DLGAP3, DLL1, DMAC2, DMD, DMWD, DNAAF8, DNAH6, DNAH7, DNAJC28, DNASE1, DNASE1L2, DOC2B, DOCK3, DPEP1, DPP10, DSP, DTD2, DTNA, DTX1, DUSP15,
DYM, DYNLT2, ECE2, ECHDC3, ECI2, EEF1A1, EEF1A1P5, EEF1AKMT3, EEF2, EFNB3, EHHADH, EIF2AK3, EIF3A, EIF3F, EIF4B, ELAPOR1, ELFN1, EN2, ENPEP, ENPP1, ENPP3, ENTPD3, ENTREP1, EP300, EPB41L4B,
EPB41L5, EPHX1, EPHX2, EPOP, ERBB2, ERN1, ERO1B, ERP27, ESPN, ESRRG, EVI5L, EVX1, EXOC3L2, F11, F13B, F8, FAAH, FABP2, FADS6, FAM131C, FAM135B, FAM13A, FAM217A, FAM219A, FAM3B,
FAM43B, FASTKD1, FAT3, FBP1, FBP2, FBRSL1, FBXL17, FBXL19, FBXL4, FBXO17, FBXO25, FBXW4, FCGBP, FCRLB, FGF12, FGF3, FGFR2, FGFR4, FGL1, FHIT, FITM1, FKBP11, FMO5, FOLH1, FOLH1B,
FOXB1, FOXE1, FOXH1, FOXJ1, FOXN1, FOXO4, FOXP2, FOXQ1, FRAT2, FRMD4A, FUT1, FZD3, FZD5, G6PC1, GABARAPL1, GABARAPL3, GABRA2, GABRR1, GALNT9, GALR3, GAMT, GAREM1, GAS2, GATA4, GATA5,
GATM, GCAT, GCOM1, GDF10, GDNF, GDPD1, GFI1, GFRA4, GGACT, GGT1, GGT2P, GGT3P, GGT6, GGTLC1, GGTLC2, GGTLC3, GH1, GH2, GHRH, GHRL, GIP, GIPC2, GJC3, GJD2, GJD3,
GKAP1, GLDN, GLP1R, GLS2, GLTPD2, GMCL1, GMCL2, GMNN, GNG7, GNMT, GOLGA4, GOLT1A, GP6, GPD1, GPHB5, GPR150, GPR155, GPR156, GPR161, GPR37, GPR50, GPSM3, GPT2, GPX6, GRAMD1C,
GREM2, GRIN1, GRIN2D, GSE1, GSG1, GSTA1, GSTA2, GSTA3, GSTA5, GSTM1, GSTM3, GSTM5, GUCA2A, GUCA2B, H2AZ2, H4C1, H4C11, H4C12, H4C13, H4C14, H4C15, H4C16, H4C2, H4C3, H4C4,
H4C5, H4C6, H4C8, H4C9, HACL1, HADH, HAGH, HAPLN4, HBQ1, HCN2, HCN4, HEBP1, HELZ2, HES6, HHEX, HMX1, HNF4A, HNF4G, HOGA1, HOOK1, HOXA3, HOXC11, HRH2, HSD17B8, HSDL2,
HTR4, HYKK, IDH2, IDNK, IER5, IFITM5, IFNA1, IFNA10, IFNA13, IFNA14, IFNA16, IFNA17, IFNA2, IFNA21, IFNA4, IFNA5, IFNA6, IFNA7, IFNA8, IFNLR1, IFT20, IGSF23, IKZF3, IL22RA1, IMPA2,
INAFM1, INHBC, INO80D, INPP5J, INSR, IQGAP2, IQSEC2, IQSEC3, IRAG2, IRS2, IRX3, ITIH1, ITLN1, ITLN2, ITPR2, JADE1, JAK3, JCAD, KALRN, KASH5, KAT6B, KCNAB1, KCNJ11, KCNK10, KCNK3,
KCNK7, KCNQ1, KCNV1, KCTD16, KHK, KIAA0319L, KIAA0513, KIAA1549, KIAA1958, KIF1A, KIF1C, KIF26A, KISS1R, KLB, KLF11, KLF16, KLK1, KLK12, KLK4, KMT2C, KMT2D, KRT12, KRT81, KRT85, KRT9,
KRTAP1-1, KRTAP1-3, KRTAP1-4, KRTAP1-5, KRTAP11-1, KRTAP13-1, KRTAP13-2, KRTAP13-4, KRTAP2-1, KRTAP2-2, KRTAP2-3, KRTAP2-4, KRTAP4-1, KRTAP4-11, KRTAP4-3, KRTAP4-5, KRTAP5-10, KRTAP5-2, KRTAP5-7, KRTAP9-2, KRTAP9-3, KRTAP9-4, KRTAP9-6, KRTAP9-7, KRTAP9-8,
KRTAP9-9, KSR1, L3MBTL4, LARGE2, LBX1, LCE1B, LCE1C, LCE1E, LCE3A, LCE3B, LCE3C, LCE3D, LCE3E, LCT, LDLR, LEAP2, LGALS2, LGI3, LGR4, LIFR, LIG4, LIM2, LIX1, LLGL1, LMAN1,
LMF1, LMF2, LMO3, LNX1, LNX2, LPAR3, LRAT, LRIG1, LRP10, LRP1B, LRP2BP, LRP3, LRP4, LRPAP1, LRRC28, LRTM2, LVRN, LY6G6F, LYNX1, LYNX1-SLURP2, LYRM9, MAB21L3, MAMSTR, MAN1A1, MAN1A2,
MAN2A1, MAOA, MAP2K5, MAP3K1, MAP7, MAPK8IP1, MAPK8IP3, MARVELD3, MBD3L1, MBL2, MCFD2, ME1, MEFV, MEP1A, MEP1B, MEX3D, MFRP, MFSD6L, MGAM, MGAT4A, MIA2, MIA3, MINDY1, MKNK2, MLYCD,
MMP17, MNMIP1, MNX1, MOAP1, MOB3B, MOBP, MOGAT2, MOS, MPIG6B, MPND, MPP1, MPP7, MPV17L, MRE11, MRNIP, MRO, MROH8, MSRA, MSRB1, MST1, MST1L, MT1X, MT2A, MTA1, MTERF2,
MTSS2, MTTP, MTUS1, MTUS2, MUC15, MUC2, MXD3, MYCN, MYH14, MYH6, MYH7, MYNN, MYPOP, MYRIP, MYZAP, NACA, NAT1, NAT2, NAXD, NCSTN, NDOR1, NDUFA10, NECTIN1, NEDD4L, NEK3,
NEU4, NEURL1, NEUROD2, NEUROG1, NEUROG3, NGB, NGEF, NIBAN1, NIBAN2, NKD1, NKD2, NKX1-2, NKX2-3, NLRC3, NMNAT3, NOMO1, NOMO2, NOMO3, NOS1, NPAS3, NPBWR1, NPNT, NPY, NPY2R, NR0B2,
NR1D2, NR1I3, NR3C2, NR5A1, NR5A2, NRCAM, NRG2, NRG4, NRSN2, NSUN7, NT5C3B, NTN5, NUCB2, NUDT10, NUDT11, NUDT7, NXPE4, NXPH4, NYX, OCRL, OGFR, OMG, OPRM1, OR10T2, OR12D1,
OR12D2, OR1E1, OR1E3, OR2H1, OR4C15, OR5A1, OR6K2, OR7A10, OR7A17, OTC, OTUD3, OVOL1, P2RX1, P4HB, PABPC4, PACSIN1, PAIP2B, PAK5, PAQR7, PARD6A, PARD6G, PARP10, PARPBP, PAX3, PBLD,
PBX1, PCCB, PCDHB5, PCGF2, PCK1, PCK2, PCMTD1, PCNX3, PCSK1N, PDCD4, PDE6H, PDIA2, PDK2, PDK4, PDXP, PDZK1, PDZK1P1, PEAR1, PELI2, PEX7, PFKFB4, PFKL, PGA3, PGA4, PGA5,
PGAP6, PGM1, PGP, PGPEP1, PHGDH, PHOX2A, PHYHIPL, PIF1, PIP5K1B, PITPNC1, PIWIL2, PKHD1, PKN2, PLA2G12A, PLCB1, PLCE1, PLD1, PLEKHH1, PLIN5, PLPBP, PLPP5, PLXNA2, PM20D1, PNLIPRP1, PNMA2,
PNPLA5, POLM, POLR1D, POLR2M, POLRMT, POMC, POU3F3, PPARA, PPARGC1A, PPM1A, PPP1R11, PPP1R36, PPP1R9A, PPP2R2D, PPP6R1, PRB1, PRB2, PRB3, PRB4, PRDX4, PRH1, PRH2, PRKAB2, PRKAR2B, PRLR,
PRODH2, PROX1, PRR35, PRR36, PRR5, PRR7, PRSS1, PRSS16, PRSS2, PRSS3, PRSS3P2, PRSS53, PRSS56, PSAT1, PSEN2, PSMD6, PSORS1C2, PTF1A, PTGER4, PTGR2, PTMS, PTP4A1, PTPN3, PUS10, PXMP2,
QPCTL, QPRT, QRFPR, RAB17, RAB26, RAB3D, RAB3IP, RAB40C, RAD17, RADIL, RAMP1, RANBP3L, RAP1GAP2, RARRES2, RAVER1, RAVER2, RBKS, RBM47, RBMY1A1, RBMY1B, RBMY1C, RBMY1D, RBMY1E, RBMY1F, RBMY1J,
RBP2, RCOR2, RDH12, REEP1, REEP6, RET, RETNLB, RETREG1, RETSAT, RGN, RGS13, RHOBTB3, RHOU, RIC3, RIMS1, RNASE1, RNF186, RORA, RORC, RPL13, RPL22, RPL3, RPL3L, RPS4X, RPSA,
RPSA2, RRAGD, RRBP1, RSPO2, RTN3, RUNDC3B, S100G, SACK1F, SAP25, SARDH, SATB1, SCARF2, SCN11A, SCN3B, SCT, SCTR, SDK1, SEC11C, SEC63, SEL1L, SEMA3G, SEMA6A, SEMA6D, SERPINB1, SERPINB6,
SERPINI1, SERPINI2, SESN1, SF3A2, SGK1, SGK2, SGMS1, SH3YL1, SHANK2, SHC3, SHISA9, SHLD1, SI, SIDT2, SIK1, SIK2, SLC10A2, SLC12A1, SLC16A10, SLC17A4, SLC18A1, SLC1A2, SLC1A4, SLC22A10, SLC22A23,
SLC22A25, SLC22A9, SLC23A1, SLC25A15, SLC25A20, SLC25A37, SLC25A45, SLC25A5, SLC26A1, SLC26A3, SLC27A2, SLC28A1, SLC2A2, SLC2A9, SLC30A2, SLC31A1, SLC34A3, SLC35G1, SLC37A4, SLC38A5, SLC39A14, SLC39A5, SLC39A8, SLC3A1, SLC43A1,
SLC46A1, SLC4A1, SLC4A4, SLC5A11, SLC5A12, SLC5A9, SLC6A1, SLC6A4, SLC6A5, SLC6A8, SLC7A2, SMARCC2, SMCR8, SMPDL3A, SMPDL3B, SMR3A, SNTB1, SNTG2, SNX2, SOAT2, SORD, SOWAHA, SOX1, SOX17, SOX18,
SOX3, SOX30, SOX6, SOX8, SP5, SP8, SPACA3, SPAG4, SPAG6, SPDYE4, SPEM1, SPINK7, SPPL2B, SPPL3, SPRY3, SPSB4, SRSF8, SSC4D, SSR4, SSTR1, SSU72, SSX1, SSX2, SSX2B, SSX3,
SSX4, SSX4B, SSX5, SSX6P, SSX7, SSX8P, SSX9P, ST3GAL1, ST6GALNAC4, STAB1, STEAP3, STK35, STOX1, STOX2, STRADB, STXBP5, STXBP6, SUCLG1, SULT2A1, SVOPL, SYBU, SYCE1L, SYDE2, SYN1, SYNGR4,
SYNPO, SYT6, TAAR8, TADA2B, TAPBP, TAS2R19, TAS2R20, TAS2R30, TAS2R31, TAS2R33, TAS2R36, TAS2R43, TAS2R45, TAS2R46, TAS2R50, TAS2R7, TATDN1, TBC1D8, TBX10, TBX20, TBXT, TC2N, TCEA3, TCIM, TECR,
TECTB, TENT5C, TEX11, TGFBR3, THEM5, TIAM1, TIFA, TLCD4, TLX2, TM6SF2, TM7SF2, TM7SF3, TMBIM6, TMED6, TMEM116, TMEM175, TMEM191B, TMEM191C, TMEM220, TMEM229A, TMEM25, TMEM256, TMEM266, TMEM273, TMEM52,
TMEM64, TMEM97, TMLHE, TMOD1, TMPRSS12, TMPRSS15, TMPRSS2, TNFRSF10A, TNFRSF10B, TNFRSF10C, TNFRSF10D, TNK2, TNRC6A, TNXA, TNXB, TOM1L1, TONSL, TP53INP1, TP73, TPCN2, TPRN, TPSG1, TPST2, TRABD, TRABD2B,
TRAPPC14, TREML1, TRIM35, TRIM43, TRIM43B, TRIM49, TRIM49B, TRIM49C, TRIM49D1, TRIM49D2, TRIM50, TRIM51, TRIM51G, TRIM64, TRIM64B, TRIM64C, TRIM77, TRPA1, TRPM6, TSPAN10, TSPO, TSSK4, TTC17, TTC38, TTLL7,
TTYH1, TUBAL3, UCN2, UGT2A3, UGT2B10, UGT2B11, UGT2B15, UGT2B17, UGT2B28, UGT2B4, UGT2B7, UGT3A1, UGT3A2, UHRF1, UMOD, UMODL1, UNC13D, UQCR10, USHBP1, USP36, UTF1, UTS2R, VAV3, VIP, VIPR2,
VMAC, VPS13C, VPS26B, VPS37A, VPS51, VSIG10, WDFY4, WDR49, WNK2, WNK3, WNT6, XBP1, XK, XKR6, XPNPEP1, ZBTB41, ZC2HC1C, ZC3H8, ZC3HAV1L, ZDHHC21, ZFPM1, ZFYVE9, ZG16, ZMIZ1, ZNF189,
ZNF205, ZNF267, ZNF395, ZNF446, ZNF488, ZNF518B, ZNF536, ZNF575, ZNF579, ZNF704, ZNF710, ZNF711, ZNF836, ZNF841, ZNG1A, ZNG1B, ZNG1C, ZNG1E, ZNG1F, ZSCAN10, ZSWIM2, ZSWIM5, ZYG11B
